Phenotype: small second pharyngeal arch
Species: Mus musculus
Database: Mouse Genome Informatics, Mammalian Phenotype annotations of single-gene genotypes
Description: reduced size of the second branchial arch
Identifier: MP:0006344
Synonyms: decreased second pharyngeal arch size; small second branchial arch
Parent terms: is a abnormal second pharyngeal arch morphology; is a small pharyngeal arch
Child terms with annotated genes: second pharyngeal arch hypoplasia (2)

Genes whose perturbation gives this phenotype (13):
- arco: arco/arco PMID:21305688
- Csnk2a1 (casein kinase 2, alpha 1 polypeptide): Csnk2a1<tm1Dcs>/Csnk2a1<tm1Dcs> PMID:17954558
- Edn1 (endothelin 1): Edn1<tm1Utj>/Edn1<tm1Utj> PMID:8152482
- Ednra (endothelin receptor type A): Ednra<tm1Ywa>/Ednra<tm1Ywa> PMID:9449664
- Efnb2 (ephrin B2): Efnb2<tm1Kln>/Efnb2<tm1Kln> PMID:11163240
- Fgfr1 (fibroblast growth factor receptor 1): Fgfr1<tm2Jrt>/Fgfr1<tm2Jrt> PMID:9694798; Fgfr1<tm4Jrt>/Fgfr1<tm4Jrt> PMID:9694798; Fgfr1<tm5Jrt>/Fgfr1<tm5Jrt> PMID:9694798; 1 more
- Foxo1 (forkhead box O1): Foxo1<tm1.1Dac>/Foxo1<tm1.1Dac> PMID:22055502
- Hif1a (hypoxia inducible factor 1, alpha subunit): Hif1a<tm1Pec>/Hif1a<tm1Pec> PMID:14659802
- Hoxa1 (homeobox A1): Hoxa1<tm3.1Mrc>/Hoxa1<tm3.1Mrc> PMID:10529420
- Itgb1 (integrin beta 1 (fibronectin receptor beta)): Itgb1<tm2Son>/Itgb1<tm2Son> PMID:9553049
- Mapk7 (mitogen-activated protein kinase 7): Mapk7<tm1Jsca>/Mapk7<tm1Jsca> PMID:14675480
- Ptch1 (patched 1): Ptch1<wig>/Ptch1<wig> PMID:21305688
- Tbx1 (T-box 1): Tbx1<tm1Bld>/Tbx1<tm1Bld> PMID:11242049; Tbx1<tm1Bld>/Tbx1<tm5Bld> PMID:16914493

Further genes annotated to more specific terms (1):
Med23
